Organism: Caenorhabditis elegans
Source: Alliance of Genome Resources curated wild-type expression

Genes expressed here (4):
- egl-18 (Putative transcription factor egl-18): (Nematoda Life Stage, in situ reporter) PMID:11532911
- elt-6 (Transcription factor elt-6): (Nematoda Life Stage, in situ reporter) PMID:11532911
- mab-5 (Homeobox protein mab-5): (Nematoda Life Stage, in situ reporter) PMID:1363090
- ten-1 (EGF-like domain-containing protein;Teneurin-1;Tox-GHH domain-containing protein): (Nematoda Life Stage, in situ reporter) PMID:15936327

Structure: ABprppppaa
embryonic cell
Identifier: WBbt:0006642
Parent terms: is a embryonic cell
